Organism: Xenopus tropicalis
Source: Alliance of Genome Resources disease annotations
Evidence codes: IEA electronic annotation

Associated genes (1):
- krt59 (keratin 59): implicated via orthology, IEA based on KRT86 (Hsa)

Disease: monilethrix 1
A hair disease that is characterized by beading of the hair shaft caused by periodic constrictions and that has material basis in heterozygous mutation in the hair cortex keratin gene KRT86 on chromosome 12q13.
Identifier: DOID:0061145
Synonyms: MNLIX1
Parent terms: is a monilethrix
